Organism: Homo sapiens
Source: Enrichr library PFOCR Pathways 2023
Set type: genes read from a pathway figure of a published paper
Resource: https://pfocr.wikipathways.org/

Genes (9):
CASR MTOR SLC12A5 SLC1A5 SLC38A2 SLC3A2 SLC6A15 SLC7A5 TRPM5

Gene list: PMC5506222 F4
Study: PMC5506222
